# CTCFL (part 1 of 2)

Organism: Homo sapiens
Source: Harmonizome dataset ENCODE Transcription Factor Targets
Set type: transcription factor
Association: target gene-transcription factor associations by binding of transcription factor near transcription start site of gene
Measurement: transcription factor DNA-binding by ChIP-seq

CCCTC-binding factor (zinc finger protein)-like. CCCTC-binding factor (CTCF), an 11-zinc-finger factor involved in gene regulation, utilizes different zinc fingers to bind varying DNA target sites. CTCF forms methylation-sensitive insulators that regulate X-chromosome inactivation. This gene is a paralog of CTCF and appears to be expressed primarily in the cytoplasm of spermatocytes, unlike CTCF which is expressed primarily in the nucleus of somatic cells. CTCF and the protein encoded by this gene are normally expressed in a mutually exclusive pattern that correlates with resetting of methylation marks during male germ cell differentiation. Multiple alternatively spliced transcript variants encoding different isoforms have been found for this gene. [provided by RefSeq, Jun 2012] (NCBI Entrez Gene Database, 140690)

Genes (4497):
AAAS, AAMDC, AARS2, AARSD1, AASDHPPT, ABCA17P, ABCA2, ABCA3, ABCB10, ABCB8, ABCC1, ABCC10, ABCC5, ABCD1, ABCD4, ABHD14A, ABHD14A-ACY1, ABHD14B, ABHD15, ABHD18, ABHD3, ABHD5, ABHD8, ABI1, ABITRAM,
ABO, ABT1, ACAD10, ACAT1, ACBD4, ACBD5, ACBD6, ACCS, ACHE, ACIN1, ACO1, ACOT11, ACOT13, ACOT7, ACOX1, ACP1, ACP2, ACSF2, ACSL1, ACSM1, ACTB, ACTL10, ACTL6B, ACTL8, ACTL9,
ACTR1B, ACTR3C, ACVR1, ACVR1C, ACY1, ADAM10, ADAM15, ADAM17, ADAM19, ADAM30, ADAMTS10, ADAMTS3, ADAMTS7, ADAMTSL4, ADAMTSL5, ADCK2, ADCK5, ADCY4, ADCY5, ADD2, ADGRB2, ADGRB3, ADGRG6, ADIPOR1, ADIRF,
ADK, ADM, ADNP, ADORA2B, ADPGK, ADPRM, ADPRS, ADRA2B, ADRA2C, ADRM1, ADSL, ADSS1, ADSS2, AFDN, AFDN-DT, AFF1, AFG3L2, AFMID, AFTPH, AGAP3, AGBL3, AGFG1, AGMAT, AGO1, AGO2,
AGPAT2, AGPS, AGRN, AGTRAP, AHCY, AHCYL1, AHDC1, AHI1, AHI1-DT, AIG1, AIRIM, AK3, AK4, AKAP1, AKAP17A, AKAP8L, AKR1B15, AKR7A2, ALAD, ALDH1A2, ALDH3B1, ALDH4A1, ALDH5A1, ALDH9A1, ALG12,
ALG13, ALG3, ALG5, ALG8, ALK, ALKBH1, ALKBH2, ALKBH4, ALKBH5, ALMS1, ALOX12P2, ALOXE3, ALPL, ALS2CL, ALX4, AMACR, AMDHD2, AMFR, ANAPC2, ANAPC5, ANGPTL5, ANKEF1, ANKH, ANKIB1, ANKLE1,
ANKLE2, ANKMY1, ANKRD10, ANKRD11, ANKRD12, ANKRD13B, ANKRD13D, ANKRD17, ANKRD18DP, ANKRD19P, ANKRD20A2P, ANKRD20A3P, ANKRD20A4P, ANKRD26, ANKRD27, ANKRD30BL, ANKRD31, ANKRD36, ANKRD39, ANKRD46, ANKRD50, ANKRD52, ANKRD6, ANKRD63, ANKS6,
ANO5, ANO6, ANO8, ANP32B, ANPEP, ANTKMT, ANTXR1, ANXA2, ANXA2R, ANXA5, ANXA7, AP1AR, AP1B1, AP1S2, AP2A2, AP3M1, AP3M2, AP3S1, AP4B1, AP4E1, AP5M1, AP5S1, AP5Z1, APBA1, APBA3,
APBB2, API5, APOA1, APOA5, APOE, APOL5, APOO, APP, APPL2, APRT, AQP11, ARF1, ARF3, ARF5, ARF6, ARFGAP2, ARFGEF2, ARFIP1, ARFRP1, ARHGAP11A, ARHGAP11B, ARHGAP12, ARHGAP22, ARHGAP4, ARHGDIA,
ARHGEF1, ARHGEF16, ARHGEF17, ARHGEF2, ARHGEF39, ARID1B, ARID2, ARIH1, ARIH2, ARIH2OS, ARK2N, ARL15, ARL16, ARL2, ARL2-SNX15, ARL4A, ARL4C, ARL6IP1, ARL6IP6, ARL8B, ARMC10, ARMC5, ARMH4, ARPC1A, ARPC3,
ARPC5, ARPC5L, ARRB1, ARTN, ARV1, ARVCF, ASAH1, ASAP2, ASAP3, ASB1, ASB6, ASB8, ASCL2, ASF1A, ASF1B, ASH1L, ASNSD1, ASPNAT, ASPSCR1, ATAD2B, ATCAY, ATE1, ATF1, ATF4, ATF6B,
ATG101, ATG12, ATG13, ATG16L2, ATG2A, ATL1, ATL2, ATL3, ATM, ATMIN, ATP1B3, ATP2A1, ATP5F1D, ATP5IF1, ATP5MC2, ATP5MC3, ATP5ME, ATP5MJ, ATP6V0B, ATP6V0C, ATP6V0D1, ATP6V0E1, ATP6V1F, ATP7A, ATP8B2,
ATP8B3, ATP9B, ATXN1, ATXN3, ATXN7, ATXN7L1, AURKAIP1, AVPI1, AVPR1A, AXDND1, AZI2, AZIN1, B3GALNT2, B3GALT4, B3GAT2, B3GAT3, B3GLCT, B3GNT2, B4GALNT1, B4GALT6, B4GALT7, BACC1, BACH2, BAD, BAG1,
BAHD1, BAIAP2L1, BAK1, BAMBI, BANF1, BANP, BATF2, BATF3, BAX, BAZ1A, BAZ1B, BAZ2A, BBS10, BBS12, BBS2, BBS5, BCAP29, BCAP31, BCAR3, BCAS4, BCAT1, BCAT2, BCL2, BCL2L1, BCL2L11,
BCL2L12, BCL7B, BCL7C, BCOR, BCR, BCRP2, BCS1L, BECN1, BEND3, BEND4, BEND6, BEX5, BHLHE40, BICD1, BICD2, BICDL1, BICDL3P, BICRA, BIRC2, BIRC3, BIRC6, BIVM, BLM, BLOC1S1, BLOC1S1-RDH5,
BLOC1S2, BLOC1S3, BLOC1S4, BLOC1S5, BLOC1S5-TXNDC5, BMF, BMI1, BMP1, BMP2K, BMP8B, BMPER, BMPR1A, BNIP1, BOD1L1, BOLA3, BOLA3-DT, BORCS5, BORCS6, BPGM, BPNT1, BPTF, BRAP, BRAT1, BRD7, BRD9,
BRF2, BRIX1, BRME1, BRMS1L, BRPF1, BRSK2, BRWD1, BRWD1-AS1, BRWD3, BTBD1, BTD, BTF3, BTF3L4, BTG1, BTG3, BTG4, BUD31, BYSL, BZW1, C10orf90, C11orf24, C11orf96, C14orf119, C15orf40, C15orf61,
C16orf95, C19orf12, C19orf47, C1GALT1, C1orf115, C1orf159, C1orf174, C1orf220, C1orf35, C1orf52, C1QBP, C1QL2, C1R, C1RL, C1RL-AS1, C20orf141, C20orf96, C21orf58, C22orf46P, C2CD4A, C2CD5, C2orf42, C2orf69, C2orf72, C3orf80,
C4orf46, C5orf22, C5orf34, C6orf120, C6orf62, C6orf89, C7orf25, C8G, C9orf40, C9orf50, C9orf78, CA14, CA2, CAAP1, CAB39, CAB39L, CABLES2, CABP1, CACNA1H, CACNB3, CACNG7, CACYBP, CADM1, CALB2, CALCB,
CALCR, CALM1, CALM2, CAMK1D, CAMKK2, CAMTA1, CAMTA2, CAND2, CAP1, CAPN15, CAPN5, CAPRIN1, CAPZA2, CARD9, CARM1, CARMIL1, CARNMT1, CARS2, CASC3, CASD1, CASKIN2, CASP2, CASP3, CASP6, CASP9,
CASTOR3P, CATSPER4, CATSPERD, CATSPERZ, CAV1, CBFB, CBL, CBLL1, CBLN1, CBS, CBX2, CBX3, CBX3P2, CBX4, CBX6, CBX8, CC2D1A, CCBE1, CCDC107, CCDC110, CCDC117, CCDC12, CCDC127, CCDC137, CCDC142,
CCDC144BP, CCDC148, CCDC174, CCDC175, CCDC18, CCDC184, CCDC24, CCDC42, CCDC43, CCDC50, CCDC57, CCDC59, CCDC6, CCDC63, CCDC7, CCDC71L, CCDC85B, CCDC87, CCDC88C, CCDC90B, CCDC92, CCDC97, CCER1, CCN1, CCND1,
CCND3, CCNDBP1, CCNE2, CCNF, CCNJ, CCNL2, CCNO, CCNT1, CCNT2, CCPG1, CCR10, CCS, CCSAP, CCSER2, CCT2, CCZ1, CCZ1B, CD14, CD276, CD2AP, CD47, CD55, CD82, CD8A, CDC14A,
CDC14B, CDC16, CDC25B, CDC34, CDC37, CDC42BPA, CDC42EP1, CDC42EP2, CDC42EP4, CDC42SE1, CDC73, CDCA4, CDCA7, CDCA8, CDH24, CDHR1, CDHR2, CDIPT, CDK17, CDK3, CDK5, CDK5RAP2, CDK5RAP3, CDK9, CDKN1C,
CDKN2AIP, CDKN2C, CDKN2D, CDR2L, CDRT15P3, CDS2, CDYL2, CEACAM5, CEACAM8, CEBPA, CEBPB, CEBPG, CELF1, CELSR3, CEMIP, CENATAC, CENPB, CENPF, CENPO, CENPS, CENPS-CORT, CENPV, CEP104, CEP126, CEP135,
CEP192, CEP57L1, CEP85, CERCAM, CES3, CETN1, CETN4P, CFAP184, CFAP276, CFAP299, CFAP410, CFAP418, CFAP58, CFAP61, CFAP68, CFAP69, CFD, CFL1, CFLAR-AS1, CGB1, CGB2, CGB7, CGRRF1, CHAF1A, CHCHD1,
CHCHD10, CHCHD5, CHD1L, CHD7, CHD9, CHEK1, CHEK2, CHGB, CHLSN, CHMP5, CHP1, CHPF, CHRAC1, CHRM1, CHRND, CHST11, CHTF18, CIAO1, CIAO2A, CIAO3, CIART, CIB2, CILK1, CILP, CISD3,
CITED2, CIZ1, CKB, CLCN2, CLCN3, CLCN7, CLCNKB, CLDN1, CLEC11A, CLEC16A, CLGN, CLIC4, CLIP1, CLN3, CLN5, CLNS1A, CLOCK, CLPB, CLTB, CLUL1, CLYBL, CMIP, CMPK1, CMPK2, CMSS1,
CMTM3, CMTM4, CNDP2, CNIH1, CNMD, CNNM3, CNOT10, CNOT2, CNOT3, CNOT6, CNOT6L, CNOT7, CNOT8, CNPPD1, CNPY1, CNTROB, COA5, COBLL1, COCH, COG1, COG2, COG8, COIL, COL13A1, COL14A1,
COL16A1, COL18A1, COL19A1, COL1A1, COL20A1, COL22A1, COL23A1, COL26A1, COL27A1, COMMD4, COMMD6, COMMD8, COMMD9, COMT, COMTD1, COP1, COPG2, COPRS, COPS5, COPS7A, COPZ1, COQ10A, COQ10B, COQ2, COQ4,
CORO1C, CORO2A, COTL1, COX11, COX14, COX6A1, COX8C, COXFA4L2, COXFA4L3, CPA1, CPAP, CPEB1, CPEB3, CPED1, CPLANE2, CPNE2, CPNE3, CPNE4, CPNE5, CPNE7, CPSF1, CPSF6, CPSF7, CR2, CRABP2,
CRACR2A, CRACR2B, CRB2, CRBN, CRCP, CREB1, CREB3, CREB3L1, CREB3L2, CREB3L4, CREBRF, CREG1, CREG2, CRELD1, CRELD2, CREM, CRIP1, CRK, CRKL, CRLF3, CRPPA, CRTAP, CRTC3, CRYAA, CRYBG1,
CSAD, CSDC2, CSDE1, CSF3, CSK, CSNK1G1, CSNK1G2, CSNK2A2, CSPP1, CSRNP1, CSRNP2, CSRP2, CSTF3, CT45A1, CT45A6, CT55, CT62, CTBP2, CTCF, CTCFL, CTDSP1, CTDSPL2, CTHRC1, CTIF, CTNNA2,
CTNNA3, CTR9, CTSA, CTSZ, CTU1, CTU2, CTXN1, CUL4A, CUL5, CUTA, CUX1, CX3CR1, CXCL1, CXCL12, CXCL2, CXCL3, CXCR4, CXorf38, CXorf58, CXXC1, CXXC5, CYB561, CYB561D1, CYB5D1, CYB5R1,
CYB5R4, CYC1, CYFIP2, CYP1B1, CYP20A1, CYP26A1, CYP46A1, CYP4V2, CYP51A1, CYREN, CYRIB, CYS1, CYSTM1, DAB2, DAD1, DAGLA, DALRD3, DAPK2, DAZAP1, DBIL5P, DBNDD1, DBNDD2, DBP, DCAF16, DCAF17,
DCAF5, DCAF6, DCBLD1, DCLRE1B, DCPH1, DCTD, DCTPP1, DCUN1D4, DCXR, DDAH1, DDAH2, DDB1, DDHD1, DDHD2, DDIT4, DDOST, DDX10, DDX11L2, DDX18, DDX20, DDX21, DDX28, DDX39A, DDX46, DDX47,
DDX52, DDX6, DEAF1, DECR1, DECR2, DEDD, DEDD2, DEF6, DEFB121, DEFB123, DEGS1, DEK, DENND10, DENND10P1, DENND1C, DENND3, DENND4B, DENND6B, DENR, DEPTOR, DESI1, DESI2, DET1, DFFA, DFFB,
DGAT1, DGAT2, DGCR2, DGCR6L, DGCR8, DGKA, DHFR, DHPS, DHRS12, DHRS13, DHRS4, DHRS4-AS1, DHX34, DHX35, DHX36, DHX8, DIAPH1, DIP2A, DIP2B, DIPK1A, DIPK2A, DIRC3, DISP3, DLEU1, DLG5,
DLL3, DLL4, DLX3, DMAC2, DMAC2L, DMTN, DMXL2, DNAAF1, DNAAF10, DNAAF2, DNAAF3, DNAAF9, DNAH7, DNAJB12, DNAJB14, DNAJC1, DNAJC10, DNAJC11, DNAJC16, DNAJC22, DNASE1, DNLZ, DNM1, DNM2, DNMBP,
DNMT3B, DNPEP, DNPH1, DOC2GP, DOCK11, DOCK3, DOCK5, DOCK6, DOCK7, DOCK8, DOCK8-AS1, DOCK9, DOK2, DOK3, DOP1A, DPEP3, DPH7, DPP8, DPY19L1, DRAM1, DRC2, DRC8, DRD1, DROSHA, DSC2,
DSE, DSG2, DSN1, DTD1, DTL, DTWD1, DTWD2, DTX2, DTX4, DUS1L, DUS2, DUSP1, DUSP10, DUSP12, DUSP14, DUSP16, DUSP28, DUSP4, DUSP5, DUSP9, DVL1, DYM, DYNC1LI2, DYNC2I1, DYNC2I2,
DYNLL1, DYNLL2, DYNLT2, DYNLT4, DYRK2, DYSF, DZIP1L, E2F1, E2F2, E2F3, EARS2, ECD, ECE2, ECHDC3, ECI1, EDC4, EEF1AKMT2, EEF1AKMT3, EEF2, EEF2K, EEIG1, EEIG2, EFCAB11, EFCAB13, EFHD1,
EFNB2, EGLN2, EGR1, EGR2, EGR3, EHBP1L1, EHD1, EHD2, EHD3, EHD4, EI24, EID1, EID2, EID2B, EIF1, EIF1AD, EIF1B, EIF2B1, EIF2B4, EIF2B5, EIF2D, EIF2S3, EIF3D, EIF3G, EIF4E,
EIF4E2, EIF4EBP1, EIF5, EIF5A, EIF5B, ELAPOR1, ELAPOR2, ELAVL3, ELF4, ELFN2, ELK4, ELL, ELL2, ELL3, ELMO3, ELMOD2, ELOF1, ELOVL2, ELOVL7, ELP1, ELP6, EMC1, EMC9, EME2, EMID1,
EML1, EML3, EML6, EMP2, EN1, ENDOG, ENO1, ENO1-AS1, ENOPH1, ENOSF1, ENTPD6, ENTPD7, ENTREP3, EOGT, EOLA2, EP400, EPB41L2, EPB41L4A, EPB41L4A-AS1, EPB41L4B, EPB41L5, EPC1, EPC2, EPCIP-AS1, EPHA2,
EPHB3, EPHB4, EPHX1, EPM2AIP1, EPN3, EPOR, EPRS1, ERAL1, ERAP1, ERBB3, ERBIN, ERCC4, ERCC6, ERGIC3, ERI2, ERICH1, ERLIN2, ERMARD, ERMP1, ERP29, ESAM, ESCO1, ESPN, ESRP1, ESRRA,
ESS2, ESYT1, ESYT2, ETF1, ETFA, ETFDH, ETS2, ETV1, EVC, EVC2, EXD1, EXD3, EXOC3, EXOC3-AS1, EXOC5, EXOG, EXOSC6, EXOSC8, EXT2, EXTL3, EZR, F10, F11R, F2R, F2RL3,
FA2H, FAABTP, FABP5, FABP5P3, FADD, FADS1, FADS3, FAF2, FAHD2A, FAIM2, FAM111A, FAM117B, FAM120A, FAM120AOS, FAM124B, FAM131C, FAM133B, FAM149B1, FAM156A, FAM162A, FAM167B, FAM171A1, FAM171A2, FAM174C, FAM193B,
FAM199X, FAM20B, FAM215A, FAM216A, FAM217B, FAM220A, FAM221A, FAM222A, FAM222B, FAM227B, FAM241A, FAM241B, FAM24B, FAM24B-CUZD1, FAM32A, FAM3C, FAM47E-STBD1, FAM50A, FAM50B, FAM53A, FAM53B, FAM66B, FAM76A, FAM78A, FAM78B,
FAM89B, FAM8A1, FAM9B, FANCA, FANCF, FANCI, FAR1, FASN, FASTKD5, FAT4, FBL, FBXL13, FBXL17, FBXL19-AS1, FBXL6, FBXL8, FBXL9P, FBXO17, FBXO3, FBXO34, FBXO4, FBXO42, FBXO6, FBXO7, FBXW4,
FBXW5, FCHO2, FCHSD2, FCSK, FDX1, FDXACB1, FEM1A, FEM1B, FGD6, FGF19, FGF2, FGFBP3, FGFR4, FGFRL1, FHIP1B, FHIP2A, FHIP2B, FHIT, FHL3, FHOD1, FIBCD1, FIBP, FICD, FIS1, FITM2,
FKBPL, FLJ13224, FLJ21408, FLJ36777, FLJ42351, FLJ44511, FLNA, FLOT2, FLT3LG, FLT4, FMC1, FMNL3, FNDC1, FNDC3A, FNDC5, FNDC8, FOXA2, FOXA3, FOXD1, FOXD2, FOXD3, FOXG1, FOXH1, FOXK1, FOXO1,
FOXO3, FOXP4, FRG1, FRG1BP, FRMD4B, FRMD6-AS1, FRS2, FSAF1, FSCN1, FSD1, FSIP2, FSTL4, FTCDNL1, FTH1, FTSJ3, FTX, FUBP1, FUCA1, FUCA2, FUOM, FUT2BP, FUT8, FXN, FXR2, FXYD5,
FXYD7, FYCO1, FYTTD1, FZD1, FZD4, FZD5, FZD7, FZD8, FZD9, G3BP1, GAA, GAB2, GAB4, GABBR2, GABPB2, GABRA5, GAD1, GADD45B, GAGE12F, GAGE2C, GAGE2E, GAGE4, GAGE5, GAGE7, GAK,
GALNT10, GALNT11, GALNT12, GALNT15, GALNT16, GALNT2, GALNT4, GALT, GAMT, GAPVD1, GAREM1, GARIN1A, GAS1, GAS2L1, GAS6, GATA3, GATAD1, GATAD2B, GATB, GATD1, GBA1LP, GBE1, GBX1, GCFC2, GCH1,
GCHFR, GCLC, GCLM, GCN1, GDAP1L1, GDF11, GDF15, GDF6, GDPD1, GDPD3, GDPD5, GEMIN4, GEMIN7, GEMIN8P4, GET4, GFER, GFI1, GFI1B, GFOD1, GGA1, GGA3, GGACT, GGNBP1, GGT6, GGT7,
GGT8P, GIGYF2, GINM1, GIPC3, GJB3, GJC2, GJD3, GLB1L2, GLCE, GLI1, GLIPR1L2, GLIPR2, GLIS2, GLOD4, GLRA3, GLRX2, GLRX5, GLTP, GLTPD2, GLUD1, GLUD2, GLUL, GMEB1, GMIP, GMPPA,
GMPS, GNAS-AS1, GNAZ, GNB1L, GNB2, GNPAT, GNPDA1, GNPTAB, GNPTG, GOLGA8A, GOLIM4, GOLPH3, GON7, GOPC, GORASP2, GOT2, GP1BB, GPAT4, GPATCH1, GPATCH2, GPC1, GPCPD1, GPER1, GPN3, GPR108,
GPR137, GPR142, GPR160, GPR17, GPR176, GPR19, GPR3, GPR37, GPR37L1, GPR39, GPRASP2, GPRC5B, GPRIN1, GPSM2, GPT2, GRAMD1C, GRB10, GRIK4, GRIN2A, GRIN2C, GRIN3B, GRINA, GRK2, GRK5, GRK6,
GRN, GRWD1, GSE1, GSS, GSTA4, GSTM4, GSTZ1, GTF2F1, GTF2H3, GTF2I, GTF2IRD2B, GTF3A, GTPBP10, GTPBP3, GTPBP4, GTPBP8, GTSE1, GTSE1-DT, GUCY1A2, GULP1, GUSB, GUSBP1, GUSBP2, GUSBP4, GXYLT2,
GYG1, GYS1, H1-10, H1-10-AS1, H2AC13, H2AC15, H2AC17, H2AC25, H2AC4, H2AC6, H2AC8, H2AX, H2AZ1, H2AZ2, H2BC13, H2BC15, H2BC17, H2BC26, H2BC4, H2BC8, H2BW1, H3-3A, H3-3B, H3C2, H3P6,
H4C2, H4C5, H4C9, H6PD, HABP4, HACE1, HACL1, HADHA, HADHB, HAPLN4, HAPSTR1, HARBI1, HAUS3, HAUS5, HAUS6, HAUS7, HAX1, HBEGF, HBQ1, HCFC1R1, HCG11, HCG18, HCN2, HCN3, HCRT,
HDAC11, HDAC2, HDAC5, HDAC7, HDDC3, HDGFL3, HDHD5-AS1, HDLBP, HEBP1, HEBP2, HECTD1, HECTD2, HELLS, HELZ, HEMK2, HERC3, HERC5, HERPUD2, HES3, HES4, HES5, HEXA, HEXA-AS1, HEXIM1, HEYL,
HFE, HFM1, HGFAC, HGS, HHEX, HIBADH, HIBCH, HIC1, HIF1AN, HIF3A, HILPDA, HINT1, HINT2, HINT3, HIP1, HIPK1, HIPK2, HIPK3, HIRA, HLCS, HLX, HM13, HMCES, HMCN1, HMG20A,
HMGA1, HMGXB3, HMOX2, HMSD, HMX2, HNRNPA2B1, HNRNPAB, HNRNPD, HNRNPDL, HNRNPF, HNRNPH1, HNRNPH3, HNRNPLL, HNRNPU, HNRNPUL1, HNRNPUL2, HNRNPUL2-BSCL2, HOMER3, HOOK2, HOOK3, HOXA10, HOXA10-HOXA9, HOXA5, HOXA9, HPCA,
HPCAL1, HPD, HRAS, HRK, HS1BP3, HS3ST2, HS3ST3B1, HS6ST1, HSCB, HSD11B2, HSD17B1, HSD17B11, HSD17B14, HSD17B7, HSD3B7, HSDL1, HSF2BP, HSP90AB1, HSPA12A, HSPA5, HSPB7, HSPB9, HTR5A, HTR6, HTR7,
HTR7P1, HTT, HTT-AS, HUNK, HYAL2, HYAL3, HYCC1, HYOU1, IARS1, IBA57, ICA1, ICAM1, ICAM5, ICMT, IDE, IDH1, IDH3G, IDS, IDUA, IER2, IER3, IER3IP1, IFFO1, IFI35, IFIH1,
IFITM2, IFT43, IFT81, IGBP1, IGDCC4, IGF1R, IGF2R, IGFBP4, IGFLR1, IGSF9, IKBKB, IKBKE, IL10RA, IL12A, IL17D, IL17RA, IL19, IL1RAP, IL27, IL36B, IL6R, IL6ST, ILDR2, ILK, IMMP2L,
IMP3, IMP4, IMPDH2, INE1, ING5, INHBE, INKA2, INO80, INO80C, INPP4A, INPP5E, INPPL1, INSM2, INSRR, INTS1, INTS14, INTS15, INTS7, IPO13, IPO7, IPO8, IPO9, IQGAP1, IQGAP2, IRAG1-AS1,
IRAK1, IRAK1BP1, IRAK4, IRF1, IRF2, IRF2BP2, IRF3, IRF9, IRGQ, IRX6, ISCU, ISG20L2, ISL2, IST1, ISY1, ISY1-RAB43, ITFG2, ITGA10, ITGA3, ITGA6, ITGA9, ITGB2, ITGB3, ITM2B, ITM2C,
ITPK1, ITPR2, ITPRID2, IWS1, IZUMO4, JADE1, JADE2, JADE3, JAG2, JAGN1, JAK2, JAM2, JARID2, JKAMP, JMJD6, JMJD8, JMY, JRK, JUN, JUND, JUP, KANK1, KANSL2, KAT2A, KAT2B,
KAT5, KAT6A, KAT6B, KAT8, KATNA1, KATNBL1, KAZALD1, KBTBD2, KBTBD3, KCNA2, KCNA7, KCNAB2, KCNB1, KCNC3, KCND1, KCNE1, KCNH1, KCNH4, KCNH8, KCNJ11, KCNJ6, KCNK12, KCNK13, KCNK15, KCNK5,
KCNN4, KCNQ1OT1, KCNT1, KCTD11, KCTD12, KCTD15, KCTD17, KCTD18, KCTD19, KCTD20, KCTD6, KDELR1, KDM1A, KDM1B, KDM2A, KDM2B, KDM3B, KDM7A, KHDC1, KHDRBS3, KHK, KHNYN, KIAA0040, KIAA0513, KIAA1191,
KIAA1328, KIAA1671, KIF11, KIF12, KIF13A, KIF1B, KIF21A, KIF22, KIF27, KIF5A, KIF5B, KIFAP3, KIFC2, KIFC3, KISS1R, KLC2, KLF1, KLF14, KLF16, KLF2, KLF5, KLF7, KLHDC2, KLHDC8B, KLHL12,
KLHL15, KLHL21, KLHL22, KLHL30, KLHL42, KLHL5, KLHL8, KLK10, KMT2C, KMT2D, KMT2E, KMT5C, KPNA3, KPNA6, KPTN, KRABD5, KREMEN2, KRI1, KRIT1, KRT8P41, KRTCAP2, L1CAM, L2HGDH, L3HYPDH, L3MBTL1,
LACTB, LACTB2, LAMA5, LAMC1, LAMP1, LAMTOR2, LANCL2, LAPTM4B, LARP7, LCAT, LCE3A, LCLAT1, LCN2, LCORL, LCTL, LDHC, LDLR, LEMD2, LENG1, LENG8, LENG9, LEO1, LETM1, LETMD1, LGALS8-AS1,
LGI4, LGR6, LHB, LHFPL7, LHPP, LIG1, LIMA1, LIMD1, LIMK2, LIMS1, LIN54, LIN7B, LINC00029, LINC00160, LINC00221, LINC00226, LINC00229, LINC00235, LINC00240, LINC00273, LINC00466, LINC00475, LINC00574, LINC01011, LINC01465,
LINC01600, LINC01621, LINC02716, LINC02870, LINC02875, LINC02908, LINGO1, LLGL2, LMBRD1, LMNTD2, LMTK2, LNPEP, LOC100128993, LOC100130417, LOC100130691, LOC100130950, LOC100131655, LOC100132352, LOC100132356, LOC100132891, LOC100190940, LOC100192426, LOC100268168, LOC100287042, LOC100287944,
LOC100288069, LOC100288181, LOC100289561, LOC100499194, LOC100505478, LOC100505549, LOC100505658, LOC100506023, LOC100506368, LOC100506746, LOC100507373, LOC100507501, LOC100507577, LOC100507600, LOC100630918, LOC100630923, LOC113230, LOC145783, LOC148413, LOC150776, LOC153684, LOC200772, LOC253044, LOC256880, LOC283335,
LOC284009, LOC284080, LOC284395, LOC286190, LOC344967, LOC391322, LOC399815, LOC439994, LOC440028, LOC440117, LOC440600, LOC440700, LOC642236, LOC642852, LOC644838, LOC645513, LOC646938, LOC648691, LOC727710, LOC728613, LOC728743, LOC729609, LOC81691, LOC91450, LOC93622,
LOH12CR2, LONP1, LONRF1, LPCAT1, LPCAT3, LPCAT4, LPIN1, LPXN, LRCH1, LRFN4, LRIG1, LRIG2, LRP1, LRP10, LRP11, LRRC10B, LRRC20, LRRC34, LRRC36, LRRC37A3, LRRC41, LRRC47, LRRC59, LRRC61, LRRC71,
LRRC8E, LRRFIP2, LRRK1, LRWD1, LSM11, LSM4, LSS, LTB4R2, LTBP1, LTBP2, LUC7L2, LUZP1, LXN, LY6K, LYL1, LYRM9, LYSET, LYSMD2, LYSMD3, LZTR1, LZTS2, M6PR, MACC1, MACF1, MACIR,
MACO1, MACROD1, MAD2L1, MADD, MAF1, MAFA, MAFB, MAFF, MAFG, MAFG-AS1, MAGEA8, MAGEB2, MAGEL2, MAGIX, MALAT1, MAML1, MAN1B1, MAN1C1, MAN2A2, MAN2C1, MANEA, MAP1LC3C, MAP2, MAP2K1, MAP2K2,
MAP2K4, MAP2K7, MAP3K10, MAP3K11, MAP3K12, MAP3K15, MAP3K20, MAP3K3, MAP3K5, MAP3K6, MAP4K2, MAP4K5, MAP7, MAPK1, MAPK11, MAPK14, MAPK1IP1L, MAPK8IP3, MAPK9, MAPRE1, MARCHF2, MARCHF3, MARCHF5, MARCHF7, MARCHF8,
MARCKS, MARCKSL1, MARF1, MARK4, MARVELD1, MAST1, MASTL, MAT2A, MATCAP1, MATN1, MATN2, MATN4, MAU2, MAZ, MBLAC2, MBNL1, MBOAT1, MBOAT7, MBTPS1, MC1R, MC5R, MCEMP1, MCFD2, MCIDAS, MCM10,
MCM3, MCM3AP, MCM3AP-AS1, MCM5, MCMBP, MCOLN1, MCTP1, MCTS2, MCUR1, MDGA1, MDM2, MDN1, MDP1, ME1, MEAF6, MEAK7, MECOM, MECP2, MECR, MED11, MED13, MED14, MED17, MED20, MED23,
MED26, MED4, MEGF8, MEIS2, MELTF, MELTF-AS1, MEN1, MEPCE, MERTK, MESD, MESP1, MESP2, MESTIT1, METAP1, METRN, METTL1, METTL14, METTL21A, METTL23, METTL25, METTL25B, METTL26, METTL5, METTL8, METTL9,
MEX3A, MEX3B, MFGE8, MFSD11, MFSD12, MFSD8, MGA, MGAT2, MGAT4B, MGC12916, MGC72080, MGRN1, MIB2, MICAL1, MICAL2, MICAL3, MICALL1, MIDN, MIEN1, MIF, MIF4GD, MIGA2, MINDY2, MIPEP, MIR100HG,
MIR1181, MIR1224, MIR1226, MIR1306, MIR130A, MIR1322, MIR138-1, MIR141, MIR142, MIR143, MIR145, MIR1469, MIR148B, MIR153-1, MIR17, MIR17HG, MIR181C, MIR184, MIR18A, MIR1908, MIR191, MIR1915, MIR1915HG, MIR193A, MIR19A,
MIR200C, MIR20A, MIR223, MIR24-1, MIR2861, MIR29A, MIR3074, MIR3124, MIR3128, MIR3131, MIR3188, MIR3189, MIR3190, MIR3191, MIR320B1, MIR33B, MIR34B, MIR34C, MIR3610, MIR3613, MIR3615, MIR3618, MIR3648-1, MIR3651, MIR365A

Link: http://www.ncbi.nlm.nih.gov/gene/140690
